# Glaucoma, Angle-Closure

Organism: Homo sapiens
Source: Harmonizome dataset HuGE Navigator Gene-Phenotype Associations
Set type: phenotype
Association: gene-phenotype associations by automated GWAS curation
Measurement: genetic association by text-mining

Genes (28):
COL11A1, XRCC1, IL1B, VAV2, LOXL1, NOS3, MMP1, HSPA1A, CAT, TXNRD2, HGF, PCMTD1, NTF4, MTHFR, IL1A, VSX2, CALCRL, MMP7, APOE, VAV3, ST18, MMP9, CYP1B1, PLEKHA7, MFRP,
ABCC5, ERCC2, HSPA1L
